phosphatidylinositol-3,4,5-trisphosphate 3-phosphatase activity
Candida parapsilosis CDC317, Gene Ontology annotations

Catalysis of the reaction: phosphatidylinositol-3,4,5-trisphosphate + H2O = phosphatidylinositol-4,5-bisphosphate + phosphate.

Identifier: GO:0016314
Synonyms: PI(3)P 3-phosphatase activity; PI(3,4,5)P3 3-phosphatase activity; PtdIns(3,4,5)P3 3-phosphatase activity
Parent terms: is a phosphatidylinositol trisphosphate phosphatase activity
Aspect: molecular function
Evidence codes: IEA electronic annotation

Genes annotated directly (1):
- TEP1 (putative phosphatidylinositol-3,4,5-trisphosphate 3-phosphatase): enables, IEA
